Organism: Homo sapiens
Source: Probes & Drugs

Targets (10):
- PDE4A (phosphodiesterase 4A): inhibitor; biochemical pActivity 8.3
- CYP1A2 (cytochrome P450 family 1 subfamily A member 2): biochemical pActivity 6.9
- LEF: biochemical pActivity 4.5
- CYP3A4 (cytochrome P450 family 3 subfamily A member 4): biochemical pActivity 4.5
- HSD17B10 (hydroxysteroid 17-beta dehydrogenase 10): biochemical pActivity 4.5
- TSHR (thyroid stimulating hormone receptor): biochemical pActivity 4.9
- CYP2C9 (cytochrome P450 family 2 subfamily C member 9): biochemical pActivity 4.4
- ALDH1A1 (aldehyde dehydrogenase 1 family member A1): biochemical pActivity 4.55
- KDM4E (lysine demethylase 4E): biochemical pActivity 4.5
- RORC (RAR related orphan receptor C): biochemical pActivity 4.55

Compound: YM976
